Gene list: Rpd3L-Expanded complex (GO:0070210)
Species: Saccharomyces cerevisiae
Database: YeastEnrichr library GO Cellular Component 2018
Set type: genes annotated to a Gene Ontology cellular component

Genes (19):
ASH1, SAP30, RPD3, RXT3, SNT1, TOD6, CTI6, SIF2, UME6, HOS2, TOS4, SET3, DEP1, SDS3, UME1, PHO23, DOT6, RXT2, SIN3
